Organism: Homo sapiens
Source: Enrichr library Rummagene transcription factors
Set type: gene sets mined from supplementary tables of open-access papers
Resource: https://rummagene.com/

Genes (256):
ABCG1, ACAD11, ACVR2A, ADAP1, AHI1, AK8, AKR1B1, ALDH1A2, ANKRD29, ARAP1, ARHGAP22, ATP2A3, ATP6V0B, ATP7B, BTN2A1, BTN2A2, BTN2A3P, CA6, CALCOCO2, CALHM6, CANT1, CAPG, CASP7, CCDC66, CCL18,
CCL25, CCL3, CCL3L1, CCL3L3, CCL7, CD300E, CD40, CDA, CDC45, CDKL1, CEACAM1, CEACAM21, CEACAM5, CEACAM6, CEACAM7, CEP95, CFAP95, CFD, CHI3L1, CLEC12A, CLEC4E, CLEC5A, CLEC7A, CLK3, COPS7A,
CRBN, CSDE1, CSNK1G1, CSTA, CYP2D6, CYP2D7, DACT3, DCAF6, DCSTAMP, DCTN1, DDT, DDTL, DDX3X, DEFA5, DMPK, DMTN, DNAJC4, DNAJC7, DZANK1, EDC3, F3, FABP2, FCGR1A, FCGR1BP, FGL2,
FIGNL1, FPR1, GGT5, GPR132, GRTP1, GSDMD, GSTM2, GSTM3, GSTO1, GYPA, GYPB, GYPE, HCAR1, HCK, HEPH, HR, HYI, IGSF6, IL17RE, IL1RN, INTS11, IP6K2, ITGB2, KCNE1, KIAA0319L,
KIAA0930, KIR2DL1, KIR2DL2, KIR2DL3, KIR2DL4, KIR2DL5A, KIR2DL5B, KIR2DP1, KIR2DS1, KIR2DS2, KIR2DS3, KIR2DS4, KIR2DS5, KIR3DL1, KIR3DL2, KIR3DL3, KIR3DP1, KIR3DS1, KLRG1, KRI1, LDHB, LGALS2, LGSN, LILRA1, LILRA2,
LILRA3, LILRA4, LILRA6, LILRB1, LILRB2, LILRB5, LITAF, LPL, LRP4, LRP8, LRRC10B, LSMEM1, LST1, MAP2K5, MAP3K4, MCOLN3, MED15, MED16, MED22, MITF, MLF2, MLH3, MMP12, MMP19, MMP8,
MMP9, MPI, MSR1, MTIF3, MYOM2, NADK2, NAIP, NDUFAF6, NEDD9, NFATC3, NLRC5, NRP1, NSD2, NSG1, NSUN2, NUPR1, OCSTAMP, OLFML3, OLIG1, OLR1, OVOL1, PACRGL, PCTP, PDE4DIP, PGLYRP1,
PGS1, PLCB1, PLPP5, PM20D1, POR, PPP6R3, PSG1, PSG3, PSG4, PSG6, PSG7, PSG8, PSG9, PTGER1, RAB9A, RALGDS, RAMP1, RASAL2, RETN, RIN2, RMDN1, RPS2, RRAD, RRP12, RWDD1,
S100A9, SCIN, SENP1, SERPINE1, SGK1, SHPRH, SIL1, SIN3A, SIX3, SKA2, SLAMF8, SLC17A3, SLC1A3, SLC22A5, SLC37A4, SLC4A5, SLC8A1, SOD2, SPATA33, SPDYA, SPINK1, SUCO, SULF2, SUPT5H, SYCE1,
SYT15, SYT15B, TAF1C, TBC1D31, TCF15, TDRD6, TMCO6, TMEM121B, TMEM176B, TMEM94, TNFRSF1A, TOM1, TRIM16, TRIM16L, TTC16, TTYH1, TUBA4A, TUBB6, TYK2, UBE3A, UROS, VEGFB, VILL, VMO1, WARS1,
XPO6, ZCCHC10, ZFP36L1, ZMYND10, ZNF180, ZNF697

Gene set: PMC8530322-pone.0258316.s002.xlsx-GG 778 no-AA 778 no-Symbol TEAD1
Study: PMC8530322
